Relations of Homo sapiens MTIF2 in curated interaction databases, through Pathway Commons

MTIF2 interacts with AARS2 (BioGRID) [PMID 32877691, 34079125]; ABCB7 (BioGRID) [PMID 32877691]; ACAA2 (BioGRID) [PMID 26186194]; ACAD9 (BioGRID) [PMID 32877691]; ACAT1 (BioGRID) [PMID 32877691]; ACOT1 (BioGRID) [PMID 32877691]; ACOT2 (BioGRID) [PMID 32877691]; AFG3L2 (BioGRID) [PMID 32877691]; AGO2 (BioGRID) [PMID 33961781]; AIFM1 (IntAct/BioGRID) [PMID 29568061, 34079125]; AK4 (BioGRID) [PMID 32877691, 33961781]; ALAS1 (BioGRID) [PMID 32877691]; ALK (IntAct/BioGRID) [PMID 14968112]; AMACR (BioGRID) [PMID 33961781]; ARHGEF26 (IntAct/BioGRID) [PMID 26186194, 28514442, 33961781]; ATP5F1B (BioGRID) [PMID 32877691]; ATP5F1D (IntAct/BioGRID) [PMID 28514442, 32877691, 33961781]; ATP5MF-PTCD1 (BioGRID) [PMID 32877691]; ATP5MG (BioGRID) [PMID 32877691]; ATP5PB (BioGRID) [PMID 32877691, 33961781]; ATP5PD (BioGRID) [PMID 32877691]; ATP5PF (BioGRID) [PMID 32877691]; ATP5PO (BioGRID) [PMID 32877691]; ATPAF1 (BioGRID) [PMID 32877691]; AUH (BioGRID) [PMID 32877691].
MTIF2 interacts with BCKDK (BioGRID) [PMID 32877691]; BCS1L (BioGRID) [PMID 32877691]; BPNT1 (IntAct/BioGRID) [PMID 28514442, 33961781]; BRD1 (BioGRID) [PMID 31753913]; C1QBP (BioGRID) [PMID 32877691]; C22orf15 (BioGRID) [PMID 33961781]; CARS2 (BioGRID) [PMID 32877691]; CBR4 (BioGRID) [PMID 33961781]; CCDC90B (BioGRID) [PMID 32877691]; CDK5RAP1 (BioGRID) [PMID 32877691]; CHTOP (IntAct/BioGRID) [PMID 30021884]; CHUK (HPRD) [PMID 14743216]; CLPB (IntAct/BioGRID) [PMID 28514442, 33961781]; CLPP (BioGRID) [PMID 31056398, 32628020, 32877691]; CLPX (BioGRID) [PMID 32877691]; CNP (BioGRID) [PMID 32877691]; COQ5 (BioGRID) [PMID 32877691]; COX4I1 (BioGRID) [PMID 32877691, 34079125]; COX5A (BioGRID) [PMID 32877691]; COX8A (BioGRID) [PMID 34079125]; CRYZ (BioGRID) [PMID 32877691]; CS (BioGRID) [PMID 32877691, 34079125]; CSNK2B (IntAct) [PMID 10094392]; CUL1 (BioGRID/HPRD) [PMID 14743216, 35831314]; DAP3 (BioGRID) [PMID 26186194, 32877691].
MTIF2 interacts with DARS2 (BioGRID) [PMID 32877691]; DBT (BioGRID) [PMID 32877691]; DDX28 (BioGRID) [PMID 32877691]; DHRS2 (BioGRID) [PMID 33961781]; DHRS4L2 (IntAct/BioGRID) [PMID 26186194, 28514442, 33961781]; DHX30 (BioGRID) [PMID 32877691]; DIRAS3 (IntAct/BioGRID) [PMID 26186194, 28514442, 33961781]; DLAT (BioGRID) [PMID 32877691]; DLST (BioGRID) [PMID 32877691]; DNAJA3 (BioGRID) [PMID 32877691]; DNAJC28 (BioGRID) [PMID 33957083]; ECHS1 (BioGRID) [PMID 32877691]; ECI2 (BioGRID) [PMID 32877691]; ECSIT (IntAct/BioGRID) [PMID 26186194, 28514442, 32877691, 33961781]; EIF2S1 (BioGRID) [PMID 35831314]; EIF2S3 (BioGRID) [PMID 35831314]; ELAC2 (BioGRID) [PMID 32877691]; ERAL1 (BioGRID) [PMID 32877691]; ETFA (BioGRID) [PMID 32877691]; ETFB (BioGRID) [PMID 32877691]; EXD2 (BioGRID) [PMID 32877691]; FAHD1 (BioGRID) [PMID 33961781]; FASTKD2 (BioGRID) [PMID 32877691]; FASTKD3 (BioGRID) [PMID 32877691]; FASTKD5 (BioGRID) [PMID 32877691].
MTIF2 interacts with FBXW11 (HPRD) [PMID 14743216]; FGA (BioGRID) [PMID 32877691]; FHIP2B (IntAct) [PMID 34882091]; FMC1 (BioGRID) [PMID 32877691]; FOXRED1 (IntAct/BioGRID) [PMID 28514442, 32877691, 33961781]; GADD45GIP1 (BioGRID) [PMID 32877691]; GARS1 (BioGRID) [PMID 32877691]; GATB (BioGRID) [PMID 32877691]; GATC (BioGRID) [PMID 32877691]; GATD3 (BioGRID) [PMID 32877691]; GCDH (BioGRID) [PMID 32877691]; GFM1 (BioGRID) [PMID 32877691]; GLS (BioGRID) [PMID 32877691]; GLUD1 (BioGRID) [PMID 32877691]; GRPEL1 (BioGRID) [PMID 32877691]; GRSF1 (BioGRID) [PMID 29395067, 32877691, 35831314]; GTPBP10 (BioGRID) [PMID 32877691]; GTPBP3 (BioGRID) [PMID 32877691]; GTPBP6 (BioGRID) [PMID 32877691]; GUF1 (BioGRID) [PMID 32877691]; HADH (BioGRID) [PMID 32877691]; HADHA (BioGRID) [PMID 32877691]; HADHB (BioGRID) [PMID 32877691]; HARS2 (BioGRID) [PMID 32877691]; HINT2 (BioGRID) [PMID 32877691, 33961781].
MTIF2 interacts with HNRNPDL (BioGRID) [PMID 32877691]; HNRNPL (BioGRID) [PMID 32877691]; HSCB (IntAct/BioGRID) [PMID 28380382, 33957083]; HSD17B10 (BioGRID) [PMID 32877691]; HSD17B8 (IntAct/BioGRID) [PMID 26186194, 28514442, 33961781]; HSDL2 (BioGRID) [PMID 32877691]; HSPA9 (BioGRID) [PMID 32877691]; HSPB1 (IntAct/BioGRID) [PMID 25277244]; HSPD1 (IntAct/BioGRID) [PMID 29568061, 32877691]; IARS2 (BioGRID) [PMID 32877691]; IBA57 (BioGRID) [PMID 32877691]; IKBKB (BioGRID/HPRD) [PMID 14743216, 35831314]; IKBKG (HPRD) [PMID 14743216]; IMMP2L (IntAct/BioGRID) [PMID 31617661]; IQGAP2 (BioGRID/HPRD) [PMID 14743216, 35831314]; KGD4 (BioGRID) [PMID 32877691]; KPNA2 (BioGRID/HPRD) [PMID 14743216, 35831314]; LARS2 (BioGRID) [PMID 32877691]; LDHAL6B (IntAct/BioGRID) [PMID 26186194, 28514442, 33961781]; LETM1 (BioGRID) [PMID 32877691]; LONP1 (BioGRID) [PMID 32877691]; LPAR6 (HPRD) [PMID 14743216]; LRPPRC (BioGRID/HPRD) [PMID 14743216, 32877691, 35831314]; LYPLAL1 (BioGRID) [PMID 32877691]; LYRM4 (BioGRID) [PMID 32877691].
MTIF2 interacts with MALSU1 (BioGRID) [PMID 33961781]; MCC (HPRD) [PMID 14743216]; MCUB (BioGRID) [PMID 32877691]; MCUR1 (BioGRID) [PMID 32877691]; MDH2 (BioGRID) [PMID 32877691]; ME2 (BioGRID) [PMID 32877691]; METTL15 (BioGRID) [PMID 32877691]; METTL17 (BioGRID) [PMID 32877691]; METTL2A (IntAct/BioGRID) [PMID 28514442, 33961781]; MGST3 (IntAct) [PMID 29568061]; MMAB (BioGRID) [PMID 32877691]; MMUT (BioGRID) [PMID 32877691]; MRM1 (IntAct/BioGRID) [PMID 26186194, 28514442, 29568061, 33961781]; MRM2 (BioGRID) [PMID 33961781]; MRM3 (IntAct/BioGRID) [PMID 28514442, 32877691, 33961781]; MRPL1 (BioGRID) [PMID 32877691]; MRPL10 (BioGRID) [PMID 32877691]; MRPL11 (BioGRID) [PMID 32877691]; MRPL12 (IntAct/BioGRID) [PMID 28514442, 32877691, 33961781]; MRPL13 (BioGRID) [PMID 32877691]; MRPL14 (BioGRID) [PMID 32877691]; MRPL15 (BioGRID) [PMID 32877691]; MRPL16 (BioGRID) [PMID 32877691]; MRPL17 (BioGRID) [PMID 32877691]; MRPL19 (BioGRID) [PMID 32877691].
MTIF2 interacts with MRPL20 (BioGRID) [PMID 32877691]; MRPL21 (IntAct/BioGRID) [PMID 28514442, 32877691, 33961781]; MRPL22 (BioGRID) [PMID 32877691]; MRPL23 (BioGRID) [PMID 32877691]; MRPL24 (BioGRID) [PMID 32877691]; MRPL27 (BioGRID) [PMID 32877691]; MRPL28 (BioGRID) [PMID 32877691]; MRPL3 (BioGRID) [PMID 32877691]; MRPL32 (BioGRID) [PMID 32877691]; MRPL37 (BioGRID) [PMID 32877691]; MRPL38 (BioGRID) [PMID 32877691]; MRPL39 (BioGRID) [PMID 32877691]; MRPL4 (BioGRID) [PMID 32877691]; MRPL40 (BioGRID) [PMID 32877691]; MRPL41 (BioGRID) [PMID 32877691]; MRPL42 (BioGRID) [PMID 32877691]; MRPL43 (BioGRID) [PMID 32877691]; MRPL44 (BioGRID) [PMID 32877691]; MRPL45 (BioGRID) [PMID 32877691]; MRPL46 (BioGRID) [PMID 32877691]; MRPL47 (BioGRID) [PMID 32877691]; MRPL48 (BioGRID) [PMID 32877691]; MRPL49 (BioGRID) [PMID 32877691]; MRPL50 (BioGRID) [PMID 32877691]; MRPL53 (BioGRID) [PMID 32877691, 33961781].
MTIF2 interacts with MRPL55 (BioGRID) [PMID 32877691]; MRPL57 (BioGRID) [PMID 32877691]; MRPL58 (IntAct/BioGRID) [PMID 20186120, 32877691]; MRPL9 (BioGRID) [PMID 32877691]; MRPS10 (BioGRID) [PMID 32877691]; MRPS11 (BioGRID) [PMID 26186194, 33961781]; MRPS12 (BioGRID) [PMID 32877691, 33961781]; MRPS14 (BioGRID) [PMID 32877691]; MRPS15 (BioGRID) [PMID 32877691]; MRPS16 (BioGRID) [PMID 32877691]; MRPS17 (BioGRID) [PMID 32877691, 33961781]; MRPS18A (BioGRID) [PMID 32877691]; MRPS18B (BioGRID) [PMID 32877691]; MRPS18C (BioGRID) [PMID 32877691]; MRPS2 (BioGRID) [PMID 32877691]; MRPS21 (BioGRID) [PMID 32877691]; MRPS22 (BioGRID) [PMID 32877691]; MRPS23 (BioGRID) [PMID 32877691]; MRPS24 (BioGRID) [PMID 32877691, 33961781]; MRPS25 (BioGRID) [PMID 32877691, 33961781]; MRPS26 (BioGRID) [PMID 32877691]; MRPS27 (BioGRID) [PMID 32877691]; MRPS28 (BioGRID) [PMID 32877691]; MRPS30 (BioGRID) [PMID 32877691]; MRPS31 (BioGRID) [PMID 32877691].
MTIF2 interacts with MRPS33 (BioGRID) [PMID 32877691]; MRPS34 (BioGRID) [PMID 32877691]; MRPS35 (BioGRID) [PMID 32877691]; MRPS5 (BioGRID) [PMID 32877691]; MRPS6 (BioGRID) [PMID 32877691]; MRPS7 (BioGRID) [PMID 32877691, 33961781]; MRPS9 (BioGRID) [PMID 32877691]; MRRF (BioGRID) [PMID 32877691]; MTERF3 (BioGRID) [PMID 32877691]; MTG1 (BioGRID) [PMID 32877691]; MTG2 (IntAct/BioGRID) [PMID 28514442, 32877691, 33961781]; MTHFD1L (BioGRID) [PMID 32877691]; MTHFD2 (BioGRID) [PMID 32877691]; MTIF3 (BioGRID) [PMID 32877691]; MTNAP1 (BioGRID) [PMID 32877691]; MTO1 (BioGRID) [PMID 32877691]; MTPAP (BioGRID) [PMID 32877691]; MTRES1 (BioGRID) [PMID 32877691]; MTRF1 (BioGRID) [PMID 32877691]; MTRF1L (BioGRID) [PMID 32877691]; NDUFA10 (IntAct/BioGRID) [PMID 26186194, 28514442, 33961781]; NDUFA12 (BioGRID) [PMID 32877691]; NDUFA2 (BioGRID) [PMID 32877691]; NDUFA5 (BioGRID) [PMID 32877691]; NDUFA6 (BioGRID) [PMID 32877691].
MTIF2 interacts with NDUFA7 (BioGRID) [PMID 32877691]; NDUFA9 (BioGRID) [PMID 32877691]; NDUFAB1 (BioGRID) [PMID 32877691]; NDUFAF1 (BioGRID) [PMID 32877691]; NDUFAF2 (BioGRID) [PMID 32877691]; NDUFAF4 (BioGRID) [PMID 32877691]; NDUFAF5 (BioGRID) [PMID 32877691]; NDUFS1 (BioGRID) [PMID 32877691]; NDUFS2 (BioGRID) [PMID 32877691]; NDUFS3 (BioGRID) [PMID 32877691]; NDUFS4 (BioGRID) [PMID 32877691]; NDUFS6 (BioGRID) [PMID 32877691]; NDUFS7 (IntAct/BioGRID) [PMID 28514442, 32877691, 33961781]; NDUFS8 (BioGRID) [PMID 32877691]; NDUFV1 (BioGRID) [PMID 32877691]; NDUFV2 (BioGRID) [PMID 32877691]; NDUFV3 (BioGRID) [PMID 32877691]; NFKB1 (BioGRID/HPRD) [PMID 14743216, 35831314]; NFKB2 (BioGRID/HPRD) [PMID 14743216, 35831314]; NFKBIB (IntAct/DIP/BioGRID/HPRD) [PMID 14743216, 35831314]; NFS1 (BioGRID) [PMID 32877691]; NGRN (BioGRID) [PMID 32877691]; NIPSNAP1 (BioGRID) [PMID 32877691]; NIPSNAP3A (BioGRID) [PMID 33961781]; NIPSNAP3B (BioGRID) [PMID 33961781].
MTIF2 interacts with NME4 (BioGRID) [PMID 32877691]; NNT (BioGRID) [PMID 32877691]; NOA1 (BioGRID) [PMID 32877691]; NPM1 (IntAct) [PMID 14968112]; NT5DC2 (BioGRID) [PMID 32877691]; NUBPL (BioGRID) [PMID 32877691]; NUDT16 (BioGRID) [PMID 33961781]; NUDT19 (BioGRID) [PMID 32877691]; NUDT6 (IntAct/BioGRID) [PMID 26186194, 28514442, 33961781]; OAT (BioGRID) [PMID 32877691]; OGDH (BioGRID) [PMID 32877691]; OTC (BioGRID) [PMID 32877691]; OXA1L (BioGRID) [PMID 32877691]; OXLD1 (BioGRID) [PMID 26186194]; PAM16 (BioGRID) [PMID 32877691]; PARP1 (BioGRID) [PMID 35013556]; PDCD2 (HPRD) [PMID 14743216]; PDE12 (BioGRID) [PMID 32877691]; PDHA1 (BioGRID) [PMID 32877691, 34079125]; PDHB (BioGRID) [PMID 32877691]; PDHX (IntAct/BioGRID) [PMID 28514442, 33961781]; PDK1 (IntAct/BioGRID) [PMID 29568061, 32877691]; PDK3 (BioGRID) [PMID 32877691]; PDPR (BioGRID) [PMID 32877691]; PFDN5 (BioGRID) [PMID 33961781].
MTIF2 interacts with PMPCA (BioGRID) [PMID 32877691]; PMPCB (BioGRID) [PMID 32877691]; PNPLA8 (BioGRID) [PMID 32877691]; PNPT1 (BioGRID) [PMID 32877691]; POLDIP2 (BioGRID) [PMID 32877691]; POLG (BioGRID) [PMID 32877691]; POLR1A (BioGRID) [PMID 35831314]; POLR1B (HPRD) [PMID 14743216]; POLR1D (HPRD) [PMID 14743216]; POLR1E (BioGRID/HPRD) [PMID 14743216, 35831314]; POLR1G (BioGRID/HPRD) [PMID 14743216, 35831314]; POLR2H (BioGRID/HPRD) [PMID 14743216, 35831314]; POLR2L (HPRD) [PMID 14743216]; POLRMT (BioGRID) [PMID 32877691]; PPA2 (IntAct/BioGRID) [PMID 26186194, 28514442, 32877691, 33961781]; PPIF (BioGRID) [PMID 32877691]; PRDX3 (BioGRID) [PMID 32877691]; PREPL (BioGRID) [PMID 32877691]; PRKAA1 (BioGRID) [PMID 33961781]; PRORP (BioGRID) [PMID 32877691]; PTCD1 (BioGRID) [PMID 33961781]; PTCD3 (BioGRID) [PMID 32877691]; PUS1 (BioGRID) [PMID 32877691]; PYCR1 (BioGRID) [PMID 32877691, 33961781]; PYCR2 (BioGRID) [PMID 32877691].
MTIF2 interacts with QRSL1 (BioGRID) [PMID 32877691, 33961781]; RASAL2 (HPRD) [PMID 14743216]; RASL10B (BioGRID) [PMID 33961781]; REL (HPRD) [PMID 14743216]; RELA (BioGRID/HPRD) [PMID 14743216, 35831314]; RHOG (BioGRID) [PMID 31871319]; RIGI (BioGRID) [PMID 32513696]; RPUSD3 (BioGRID) [PMID 32877691]; RPUSD4 (BioGRID) [PMID 32877691]; RTN4IP1 (BioGRID) [PMID 32877691]; SARS2 (BioGRID) [PMID 32877691]; SDHA (BioGRID) [PMID 32877691]; SHC2 (BioGRID) [PMID 33961781]; SHMT2 (BioGRID) [PMID 32877691]; SKP1 (BioGRID/HPRD) [PMID 14743216, 35831314]; SLC2A1 (BioGRID) [PMID 32877691]; SLC30A9 (BioGRID) [PMID 32877691]; SLIRP (BioGRID) [PMID 32877691]; SMAD4 (BioGRID) [PMID 31932471]; SSBP1 (BioGRID) [PMID 32877691]; STOML2 (BioGRID) [PMID 32877691]; SUCLA2 (IntAct/BioGRID) [PMID 28514442, 32877691, 33961781]; SUPV3L1 (BioGRID) [PMID 32877691]; SURF1 (BioGRID) [PMID 32877691]; TACO1 (BioGRID) [PMID 32877691].
MTIF2 interacts with TARS2 (BioGRID) [PMID 32877691]; TBRG4 (BioGRID) [PMID 32877691]; TEFM (BioGRID) [PMID 32877691]; TFAM (BioGRID) [PMID 32877691]; THEM4 (BioGRID) [PMID 32877691]; TIMM44 (BioGRID) [PMID 32877691]; TMEM70 (IntAct/BioGRID) [PMID 28514442, 33961781]; TOP3A (BioGRID) [PMID 32877691]; TRAP1 (BioGRID) [PMID 34079125]; TRIM43 (IntAct/BioGRID) [PMID 28514442, 33961781]; TRIM67 (BioGRID) [PMID 36215168]; TRMT10C (BioGRID) [PMID 32877691]; TRMT61B (IntAct/BioGRID) [PMID 28514442, 29568061, 32877691, 33961781]; TRUB2 (BioGRID) [PMID 32877691]; TSC22D2 (BioGRID) [PMID 27337956]; TSFM (IntAct/BioGRID) [PMID 28514442, 32877691, 33961781]; TTC39B (BioGRID) [PMID 26186194]; TUFM (IntAct/BioGRID) [PMID 28514442, 32877691, 33961781]; TWNK (BioGRID) [PMID 32877691]; UBASH3A (IntAct) [PMID 35914814]; UGGT1 (BioGRID) [PMID 35831314]; UQCC1 (BioGRID) [PMID 32877691]; UQCRFS1 (BioGRID) [PMID 33961781]; VARS2 (BioGRID) [PMID 32877691]; VWA8 (BioGRID) [PMID 32877691].
MTIF2 interacts with WARS2 (BioGRID) [PMID 32877691]; YARS2 (BioGRID) [PMID 32877691, 33961781]; YBEY (IntAct/BioGRID) [PMID 28514442, 33961781]; ZC3H3 (BioGRID) [PMID 33961781]; ZRANB1 (BioGRID) [PMID 35944360].
MTIF2 is in a complex with CHUK (CORUM) [PMID 14743216]; CUL1 (CORUM) [PMID 14743216]; FBXW11 (CORUM) [PMID 14743216]; IKBKB (CORUM) [PMID 14743216]; IKBKG (CORUM) [PMID 14743216]; IQGAP2 (CORUM) [PMID 14743216]; KPNA2 (CORUM) [PMID 14743216]; LRPPRC (CORUM) [PMID 14743216]; MCC (CORUM) [PMID 14743216]; NFKB1 (CORUM) [PMID 14743216]; NFKB2 (CORUM) [PMID 14743216]; NFKBIB (CORUM) [PMID 14743216]; PDCD2 (CORUM) [PMID 14743216]; POLR1A (CORUM) [PMID 14743216]; POLR1B (CORUM) [PMID 14743216]; POLR1D (CORUM) [PMID 14743216]; POLR1E (CORUM) [PMID 14743216]; POLR1G (CORUM) [PMID 14743216]; POLR2H (CORUM) [PMID 14743216]; POLR2L (CORUM) [PMID 14743216]; RASAL2 (CORUM) [PMID 14743216]; REL (CORUM) [PMID 14743216]; RELA (CORUM) [PMID 14743216]; SKP1 (CORUM) [PMID 14743216].